Organism: Gallus gallus
Source: miEAA, GO Annotations indirect mature

microRNAs (2):
- gga-miR-199-5p
- gga-miR-23b-5p

microRNA set: microtubule plus-end (GO:0035371)
